regulation of imaginal disc-derived wing size (GO:0044719)
Drosophila melanogaster, FlyEnrichr library GO Biological Process 2018

Set type: genes annotated to a Gene Ontology biological process

Genes (26):
ab, bib, Btk, CG6191, CycE, dpy, fj, fru, Grasp65, H, lola, magu, Myc, nw, p115, Pal1, path, Phm, slow, smp-30, upd1, upd3, vg, wg, Wnt6,
zld
